Compound: ST-2987
Species: Homo sapiens
Database: Probes & Drugs

Targets (11):
- HDAC5 (histone deacetylase 5): biochemical pActivity 5.94
- HDAC11 (histone deacetylase 11): biochemical pActivity 6.1
- HDAC7 (histone deacetylase 7): biochemical pActivity 5.64
- HDAC4 (histone deacetylase 4): biochemical pActivity 5.69
- HDAC6 (histone deacetylase 6): biochemical pActivity 6.91
- HDAC1 (histone deacetylase 1): biochemical pActivity 6.1
- HDAC9 (histone deacetylase 9): biochemical pActivity 5.61
- HDAC8 (histone deacetylase 8): biochemical pActivity 7.16
- HDAC3 (histone deacetylase 3): biochemical pActivity 6.8
- HDAC10 (histone deacetylase 10): biochemical pActivity 5.8
- HDAC2 (histone deacetylase 2): biochemical pActivity 5.57
